dihydrolipoamide dehydrogenase deficiency
Danio rerio, Alliance of Genome Resources disease annotations

A maple syrup urine disease characterized biochemically by a combined deficiency of the branched-chain alpha-keto acid dehydrogenase complex (BCKDC), pyruvate dehydrogenase complex (PDC), and alpha-ketoglutarate dehydrogenase complex (KGDC) and that has material basis in homozygous or compound heterozygous mutation in the DLD gene on chromosome 7q31.

Identifier: DOID:0061204
Synonyms: Congenital Infantile Lactic Acidosis due to LAD Deficiency; DLDD; DLD deficiency; DLD-RELATED DISORDER; E3 Deficiency; Lipoamide Dehydrogenase Deficiency, Lactic Acidosis due to
Parent terms: is a autosomal recessive disease; is a Congenital Infantile Lactic Acidosis; is a maple syrup urine disease
Evidence codes: IEA electronic annotation

Associated genes (1):
- dldh (dihydrolipoamide dehydrogenase): implicated via orthology, IEA based on DLD (Hsa)
